calcium-mediated signaling
Candida parapsilosis CDC317, Gene Ontology annotations

Any intracellular signal transduction in which the signal is passed on within the cell via calcium ions.

Identifier: GO:0019722
Synonyms: calcium ion signaling; calcium signaling; calcium signalling; calcium-mediated signalling
Parent terms: is a intracellular signaling cassette
Child terms with annotated genes: CAMKK-AMPK signaling cascade (1); calcineurin-mediated signaling (2)
Aspect: biological process
Evidence codes: IEA electronic annotation

Genes annotated directly (1):
- RCN1 (Rcn1p): acts upstream of or within, IEA

Further genes annotated to more specific terms (3):
CMP1 FLC2 SNF1
